microRNA set: P00040 Metabotropic glutamate receptor group II pathway
Species: Homo sapiens
Database: miEAA, miRWalk Pathways mature

microRNAs (62):
- hsa-let-7b-5p
- hsa-let-7e-5p
- hsa-miR-1-3p
- hsa-miR-100-5p
- hsa-miR-101-3p
- hsa-miR-103a-3p
- hsa-miR-106a-5p
- hsa-miR-124-3p
- hsa-miR-1260b
- hsa-miR-128-3p
- hsa-miR-1296-5p
- hsa-miR-130b-3p
- hsa-miR-148a-3p
- hsa-miR-148b-3p
- hsa-miR-155-5p
- hsa-miR-16-5p
- hsa-miR-17-5p
- hsa-miR-181a-5p
- hsa-miR-186-5p
- hsa-miR-192-5p
- hsa-miR-193b-3p
- hsa-miR-196b-5p
- hsa-miR-197-3p
- hsa-miR-19b-3p
- hsa-miR-204-5p
- hsa-miR-21-5p
- hsa-miR-210-3p
- hsa-miR-215-5p
- hsa-miR-22-3p
- hsa-miR-23a-3p
- hsa-miR-25-3p
- hsa-miR-26b-5p
- hsa-miR-27a-3p
- hsa-miR-27b-3p
- hsa-miR-29c-3p
- hsa-miR-30a-5p
- hsa-miR-30d-5p
- hsa-miR-30e-5p
- hsa-miR-324-3p
- hsa-miR-324-5p
- hsa-miR-330-5p
- hsa-miR-331-3p
- hsa-miR-335-5p
- hsa-miR-34a-5p
- hsa-miR-365a-3p
- hsa-miR-375-3p
- hsa-miR-423-5p
- hsa-miR-425-5p
- hsa-miR-484
- hsa-miR-505-3p
- hsa-miR-589-3p
- hsa-miR-590-3p
- hsa-miR-7-5p
- hsa-miR-744-5p
- hsa-miR-769-3p
- hsa-miR-877-3p
- hsa-miR-9-5p
- hsa-miR-92b-3p
- hsa-miR-93-5p
- hsa-miR-935
- hsa-miR-96-5p
- hsa-miR-98-5p
